Aplysia kurodai: curated Gene Ontology annotations
Source: UniProt-GOA
Evidence codes: EXP inferred from experiment; IDA direct assay; IEP expression pattern; IMP mutant phenotype; ISS sequence or structural similarity

DNA binding (molecular function, GO:0003677)
- LLP (Protein LLP): enables, IMP PMID:18078811

NAD+ nucleosidase activity, cyclic ADP-ribose generating (molecular function, GO:0061809)
- Q27312 (ADP-ribosyl cyclase/cyclic ADP-ribose hydrolase): enables, EXP PMID:7961800

nucleic acid binding (molecular function, GO:0003676)
- LLP: enables, EXP PMID:18078811

memory (biological process, GO:0007613)
- LLP: involved in, IEP PMID:16504946

positive regulation of DNA-templated transcription (biological process, GO:0045893)
- LLP: involved in, IEP PMID:16504946

cytoplasmic vesicle (cellular component, GO:0031410)
- Q27312: located in, ISS

nucleolus (cellular component, GO:0005730)
- LLP: located in, IDA PMID:16504946

protein-DNA complex (cellular component, GO:0032993)
- LLP: part of, IMP PMID:18078811
